# branched-chain amino acid biosynthetic process

Organism: Arabidopsis thaliana
Source: Gene Ontology annotations
Aspect: biological process
Evidence codes: IBA biological aspect of ancestor; IEA electronic annotation; IMP mutant phenotype; TAS traceable author statement

The chemical reactions and pathways resulting in the formation of amino acids containing a branched carbon skeleton, comprising isoleucine, leucine and valine.

Genes annotated directly (7):
- AT2G31810 (ACT domain-containing small subunit of acetolactate synthase protein): acts upstream of or within, TAS PMID:10487214 | involved in, IEA
- AT3G20390 (endoribonuclease L-PSP family protein): acts upstream of or within, IMP PMID:25070638
- AT3G23940 (dehydratase family): acts upstream of or within, IMP PMID:25399005 | involved in, IEA; IBA
- AT3G58610 (ketol-acid reductoisomerase): involved in, IEA
- CSR1 (chlorsulfuron/imidazolinone resistant 1): involved in, IEA
- OMR1 (L-O-methylthreonine resistant 1): involved in, IEA
- VAT1 (VALINE-TOLERANT 1): acts upstream of or within, TAS PMID:10487214 | involved in, IEA

Further genes annotated to more specific terms (17):
- IMD1 (isopropylmalate dehydrogenase 1)
- BCAT3 (branched-chain aminotransferase 3)
- IMD3 (isopropylmalate dehydrogenase 3)
- IPMI2 (isopropylmalate isomerase 2)
- IMS2 (2-isopropylmalate synthase 2)
- IMS1 (2-isopropylmalate synthase 1)
- ATBCAT-5 (branched-chain amino acid aminotransferase 5 / branched-chain amino acid transaminase 5 (BCAT5))
- AT1G14810 (semialdehyde dehydrogenase family protein)
- AT2G43090 (Aconitase/3-isopropylmalate dehydratase protein)
- BCAT-2 (branched-chain amino acid transaminase 2)
- MAML-4 (methylthioalkylmalate synthase-like 4)
- AT1G50110 (D-aminoacid aminotransferase-like PLP-dependent enzymes superfamily protein)
- MAM1 (methylthioalkylmalate synthase 1)
- AT1G80555 (Isocitrate/isopropylmalate dehydrogenase family protein)
- IMD2 (isopropylmalate dehydrogenase 2)
- IPMI1 (isopropylmalate isomerase 1)
- IIL1 (isopropyl malate isomerase large subunit 1)

Identifier: GO:0009082
Synonyms: branched chain family amino acid anabolism; branched chain family amino acid biosynthesis; branched chain family amino acid biosynthetic process; branched chain family amino acid formation; branched chain family amino acid synthesis
Parent terms: is a branched-chain amino acid metabolic process; is a carboxylic acid biosynthetic process
Child terms with annotated genes: L-leucine biosynthetic process (16); L-valine biosynthetic process (9); L-isoleucine biosynthetic process (2)
